Organism: Mus musculus
Source: Alliance of Genome Resources curated wild-type expression
Aspect: anatomical structure

Genes expressed here (8):
- Abhd2 (abhydrolase domain containing 2): (TS28, knock-in reporter) PMID:15721306
- Acta2: (TS24, immunohistochemistry) PMID:29428562; (TS24, immunohistochemistry) PMID:14513355
- Arhgef12 (Rho guanine nucleotide exchange factor 12): (TS24, immunohistochemistry) PMID:14513355
- Col11a1 (collagen, type XI, alpha 1): (TS24, immunohistochemistry) PMID:11246003
- Cxcl12 (C-X-C motif chemokine ligand 12): (TS28, immunohistochemistry) PMID:19462459
- Hnrnph1 (heterogeneous nuclear ribonucleoprotein H1): (TS28, immunohistochemistry) PMID:11404082
- Tnnt3 (troponin T3, skeletal, fast): (TS28, knock-in reporter) PMID:23775847
- Zfpm2 (zinc finger protein, multitype 2): (TS24, RNA in situ) PMID:16103912

Structure: bronchus smooth muscle
Identifier: EMAPA:35195
Parent terms: is a respiratory system smooth muscle; part of bronchus
